# GALK1

Organism: Homo sapiens
Source: Harmonizome dataset Pathway Commons Protein-Protein Interactions
Set type: interacting protein
Association: protein-protein associations from low-throughput or high-throughput protein-protein interaction data
Measurement: association by data aggregation

galactokinase 1. Galactokinase is a major enzyme for the metabolism of galactose and its deficiency causes congenital cataracts during infancy and presenile cataracts in the adult population. [provided by RefSeq, Jul 2008] (NCBI Entrez Gene Database, 2584)

Genes (906):
PSMC6 DNMT1 MCAM PFDN2 DNM2 CDC37 RACK1 FUS ACP1 RPL15 EIF3E FLNB XRCC6 SQOR PPIL1 DLST PDCD6IP LMNB1 RPS6KA1 SEPTIN7 TSPAN9 DIMT1 DOCK8 NUDT21 HSP90AB1
ARL2 SCYL1 HBZ PPP2R1A CFL1 OPLAH BAG6 HLA-A HSP90B1 ANKRD17 DCTN2 IGHG1 STMN1 EIF3I CCT6A CD2AP FSCN1 TSNAX HNRNPC FLNA H1-5 GNAI2 HSP90AB4P ITGA5 TFRC
RPS13 VCAM1 RPA1 UBL5 KIF5B TAGLN2 PPP2CB NDUFS3 PTGFRN STOM ERLIN1 ATP2A1 IDH2 RAB5C XPO5 IARS1 PAICS NUDC PSMB6 CPSF7 SF1 EIF4H ACTN3 TNPO2 RNH1
SND1 HNRNPK CTPS1 DCXR ATAD3C PSME3 CCT4 SLIRP ATP6V1H IDH3A RPS26 EIF4A3 ATXN2L RPS15A EEF2 NONO EFTUD2 SLC25A22 KRT1 PRKDC CPSF6 IGSF8 PMVK GSTK1 SDHA
TIAL1 HSD17B10 DDX5 CUL3 PABPC1 TUBB6 GFPT1 COPE KIDINS220 KIF5A TNPO1 RPS6KA2 MARS1 APP DNAJA2 TOP2A BAG3 PSMD3 PSMA6 PDHA1 RPL27A CLTA PPIA DDX17 EBNA1BP2
PRDX2 DDB1 KRT16 RAVER1 SNU13 MCM6 DYNC1I2 NUCLEOLIN KRT85 CDIPT GARS1 HSP90AB2P ASB14 TUFM KTN1 ANXA6 ACTR2 AGO2 SCRIB NDUFS2 SRI CORO7 KRT10 GOLGA7 TRMT2A
GART FLNC RPL10 EEF1A1 VDAC1 RPL4 DNM3 ACTN4 SARS2 SDF2 RPL23 PSMA4 OLA1 DRG1 ALDH2 PABPC3 PGAM5 RPL35 ARHGEF7 HNRNPAB GRK3 ATP2A2 HNRNPF RPS6 CAPZA1
EIF3H CAT DNAJB1 EDC4 P4HA2 VDAC2 HNRNPD RARS1 HSPE1 NTPCR S100A7 BOLA2 ITGA6 RBM3 FARSB LYPLA1 ADAMTSL4 EXOC5 AGFG1 SDCBP KRT8 SH3BP1 PSMD11 GLRX3 YWHAG
EIF3L RPL23A SF3A1 FUBP3 VCP ATG7 CAD WDR36 NDUFA2 IGF2BP2 PABPC4 RPL14 ADK FAF2 CAPRIN1 IGLL1 NUP205 TFAM MYO1F EIF4B PSMC5 LDHA CCT5 VCL RANBP1
AFG3L2 EIF4G1 HNRNPH1 EIF4G3 PIK3R2 SFXN3 NCSTN UPF1 PRMT5 MYH10 SNRPD2 KRT31 PLS1 HBG1 SLC7A5 ABCE1 MOGS TNRC6A RFC4 PRKACA NAA15 RPL28 HSPA9 RNPEP RPL11
PSMD12 YWHAE KIF2C LPCAT1 RPL30 CYFIP2 SLC25A13 MTHFD1 AGO4 CKAP4 HRNR MYO1E CSNK2B ANXA1 RPS12 MRPL43 ESYT1 UCK2 DNAJB11 PHB2 ATP1A1 TPR YWHAH SEC24C RPS8
HNRNPH3 TRAP1 NUP214 SLC25A3 LDHB PHLPP1 SRSF1 AP1B1 PCMT1 AP2B1 UBAP2L HSP90AA2P MYH9 H2BC13 VIM CSNK1A1 ZYX NOP56 HBB EIF3D ATP1A2 ATP5PO MEMO1 TRIM21 ITGB1
QKI ARPC4 CD63 QPCTL APEH RPL32 RPL31 RPS19 TIMM50 CD9 XPO1 FTSJ1 CCAR1 CBL KPNB1 PKM CHD4 ALB EEF1G STXBP2 CUL4A MOG NPM1 RPS25 RPL13
ABCD1 BUB3 IKBKG DNM1 DNAJC7 RPL17 ATP2B4 H4C6 PDHB EIF3C RPS27 RPL36 HAT1 DDOST ANKHD1 RPL6 NDUFA5 SERPINH1 ILF3 KRT18 HK2 ACTN1 RPS4X GTF2B SEC63
NSF PTK2B NOMO1 CAND1 LANCL1 RPL19 YBX1 HNRNPM MCM5 PRKAG1 G3BP1 SLC25A5 IPO8 SCAMP3 AKR7A2 MRPS23 HARS1 FASN DECR1 H1-4 MME DHCR7 RPL8 BZW2 SYNCRIP
ATAD1 RRM1 ACTB AP2M1 PPP1CA ILKAP MDH2 MSN CLIC1 OAT CNOT11 UBC ATP5ME HNRNPU INPPL1 SNRNP70 RPL26 PES1 RBBP4 PPP2R2A COPA NUP93 PRPF8 IQGAP1 PSMD2
SAR1B PRRC2C RPS2 SYK CACYBP CPT1A TRIP13 SRP14 PUM1 HEATR1 MYCBP PPT1 TSPAN14 ACTC1 DMWD NDUFS1 ATAD3A NMD3 ATP1A3 EIF4A2 PSMA1 TRIM28 NACA PLEC PLOD1
CLGN SLC44A1 FAR1 IKBIP ASNS EEF1B2 TYMS LYPLA2 COPG1 UBA7 EPS15L1 KRT2 LRRC8C EIF4A1 RPS23 ETF1 CCT3 OGDHL DHX15 ATL3 M6PR CNOT10 MACROD1 ZMPSTE24 LONP1
COPB1 PCBP1 PSMA3 GAPDH POLD1 PRKCD TCERG1 HSPA1B SLC25A10 RBM14 GPHN CIRBP CAP1 TUBB3 GNAO1 UBD SRP9 CAPZB IMMT CTSD TARDBP NPEPPS ACTN2 DHCR24 CNOT1
SSRP1 PTBP1 PPA2 PHB1 MCM7 NUP155 VTA1 PHGDH RPS6KA3 SF3B3 GANAB DAZAP1 TLN1 ELMO2 ITGB2 TTC9C SEC61B MCM4 HSPB1 LMNA NRDC GP1BB GNA12 USP15 CNOT3
TARS1 NCKAP1L KCTD12 XRCC5 FKBP8 IPO7 IGF2BP1 AGPAT5 IDH1 HSPD1 SERPINB8 TXN ITSN2 CYFIP1 ATP2B3 KRT9 KARS1 YTHDF2 MAPK1 RPS20 HADHA DYNC1H1 RPL38 AP3B1 IGF2R
F7 HMGA1 NEK9 EEF1E1 HBA2 CAPN2 YWHAB ATP5F1C SMARCA5 RBM4 ACTG2 ACTR3 ATP1A4 VPS35 QARS HEATR3 XRCC4 RCC2 HNRNPA0 DBT ATP4A CBX3 HNRNPL LRPPRC MIF
PFKP LARS1 RPS5 MATR3 PARP1 EEF1D NCAPG LSM3 SLC25A1 EPRS1 DDX39B APOE HSP90AA1 DNM1L TMPO HMGB1 YWHAZ MACROH2A1 PPID SCAP DPYSL2 CDK1 SLC25A24 DDX21 NAPA
SNX3 GSTP1 CTSB SMARCA4 AGO3 LARP1 DBN1 DSG1 HIP1R SRPRA DARS1 FUBP1 ECT2 ZWILCH CHCHD3 RALY RPS18 GCN1 RPS3A GNAT3 IKBKB MTREX RAB10 PIN1 CYRIA
SUMO2 RPL10A CTSH RPS28 HP1BP3 ALDH18A1 PFKL MAP4 SART3 SPTBN1 NSUN2 AIMP1 CAPN1 PRR4 CSDE1 U2AF2 CARD9 SFPQ TUBAL3 TBC1D15 DNAJC9 SEC31A CHMP2A EMD PSMA5
KRT19 RPS10 ACSM3 PSMD13 HSPA8 ATP5F1B RAC2 TECR ACO2 ESYT2 SNRPD1 STAT3 AHCY WDR48 DDX3X DHX30 SEC23B PNP TCP1 PCBP2 KPNA2 RPL12 MRPL19 SCFD2 NIBAN1
PLIN3 ERGIC3 DIAPH1 DDX42 VASP ARHGEF2 HNRNPA1 USP12 HBG2 RPS14 RPS16 PRDX3 AARS1 NAA38 KRT33B RPLP0 ATP2B1 ACTG1 CYRIB COASY ANP32B PRPF3 UBE3C CARS1 CCT2
MCM3 PDCD6 RPL18 KIF5C PPP1CC EIF4E SUCLA2 STON2 BYSL PTS GNAL HSPA5 PTGES3 PSMD1 CD19 CNBP CHI3L1 DDX1 PDCD10 COPB2 DAAM1 VARS1 PSMD9 ARF4 CCT7
XPO4 AGK CANX PRDX6 PAFAH1B3 NUP210 GMPS S100A8 HBE1 PI4KA KRT6A HADHB RPS3 ACAT1 MDN1 MYL4 RPL5 ATP6V1B2 AP2S1 RPL7 TPP1 ITGA4 PPP1CB APRT RPS21
RBMX BABAM2 GNB1L TNRC6B XPOT XPO7 CHMP4B CAPNS1 MYO18A TUBB MBNL1 EIF3F SDHB CUL4B ATP6V1A PTPN11 EIF3B UTP18 PRMT1 IPO5 SUN2 ADAM10 HNRNPA3 TUBA1A FXR2
HNRNPR KRT36 GNA13 DNAJA1 FKBP4 OTUD4 ARCN1 RAB35 SLC2A1 JAK1 PHF5A LPCAT2 ALYREF IST1 ATP2B2 GFPT2 RPN1 KLC1 GNAS TIA1 KHSRP MAPRE1 RPL18A TTLL12 RPSA
PSMD6 FBXO6 CSE1L GLA TUBB4B RPL27 EIF3K ARF5 SLC25A12 TUBB4A MCM2 ANXA2 COPG2 YARS1 NQO1 TOP1 WASHC5 PSMB2 UBA1 ACLY UQCRC2 H3-4 PSMA7 PSMC3 PSMB1
EIF4G2 SLC3A2 YES1 PDIA6 GRB2 IMPDH2 CLTC ARHGAP4 UBE2M DHX16 NAT10 HLA-DRB1 IPO9 ALDH1L2 MTA2 MSH2 SRM VAMP8 AIMP2 PLAA COLGALT1 ATXN10 HMGB2 PPIH ACOT8
PRKACB CSTF3 RAN SSBP1 RPS9 EIF2S1 RPL22 CCT8 ERLIN2 STAT5B PSMD14 LGALS1 FERMT3 SCCPDH USP46 OGDH PFN1 ESD CRKL DDX18 RPL24 PTPN23 PPA1 PSMD7 ALAD
SNRNP200 LCP1 CTPS2 RBM10 SUCLG2 MYBBP1A CD81 MACF1 GNAI3 FBL SMARCB1 RSL1D1 OTULINL ATP2A3 HNRNPDL PYCR1 HIP1 RPL7A ALDOA RAP1B SNRPA1 STIP1 BLVRB ENO1 PLS3
PRDX1 SLC1A5 DYNC1LI2 PCM1 FDFT1 LMAN2 CAMK2D RPS11 HSP90AA4P DHX9 SRSF9 ELAVL1 H1-10 PSMC4 BAG5 AK2 SRSF6 SNRPF SURF4 TOMM34 LRRC59 EIF3A WDR77 MRTO4 TUBB1
HNRNPA2B1 TUBB8 GRK2 PICALM H2AC4 RPS10P5

Link: http://www.ncbi.nlm.nih.gov/gene/2584
